microRNA set: TMEM236
Species: Homo sapiens
Database: miEAA, miRTarBase mature

microRNAs (34):
hsa-miR-6077, hsa-miR-202-5p, hsa-miR-5696, hsa-miR-383-3p, hsa-miR-4752, hsa-miR-7977, hsa-miR-24-3p, hsa-miR-4493, hsa-miR-664b-3p, hsa-miR-3685, hsa-miR-204-5p, hsa-miR-3124-3p, hsa-miR-4446-5p, hsa-miR-5010-3p, hsa-miR-2113, hsa-miR-6833-5p, hsa-miR-3190-3p, hsa-miR-4284, hsa-miR-384, hsa-miR-1228-3p, hsa-miR-627-3p, hsa-miR-5006-3p, hsa-miR-342-3p, hsa-miR-6832-3p, hsa-miR-6079,
hsa-miR-211-5p, hsa-miR-140-3p, hsa-miR-7-5p, hsa-miR-4755-5p, hsa-miR-3692-3p, hsa-miR-337-3p, hsa-miR-6503-3p, hsa-miR-579-3p, hsa-miR-623
